# Wnt enhanceosome complex

Organism: Homo sapiens
Source: HGNC gene groups

The nuclear endpoint of the Wnt/β-catenin signalling cascade is marked by the Wnt enhanceosome, a multiprotein complex. The Wnt enhanceosome enables β-catenin to gain access to target genes, to relieve their transcriptional  repression by members of the TLE family. References: PMID:29153704, PMID:26312500, PMID:28296634.

Members (18):
BCL9, BCL9L, CTNNB1, LDB1, LDB2, LEF1, PYGO1, PYGO2, SSBP2, SSBP3, SSBP4, TCF7, TCF7L1, TCF7L2, TLE1, TLE2, TLE3, TLE4

Identifier: HGNC group 1677
